Set: fgg
Organism: Homo sapiens
Source: Harmonizome dataset GeneRIF Biological Term Annotations
Set type: biological term
Association: gene-biological term associations from literature-supported statements describing functions of genes
Measurement: association by literature curation
fibrinogen gamma chain. The protein encoded by this gene is the gamma component of fibrinogen, a blood-borne glycoprotein comprised of three pairs of nonidentical polypeptide chains. Following vascular injury, fibrinogen is cleaved by thrombin to form fibrin which is the most abundant component of blood clots. In addition, various cleavage products of fibrinogen and fibrin regulate cell adhesion and spreading, display vasoconstrictor and chemotactic activities, and are mitogens for several cell types. Mutations in this gene lead to several disorders, including dysfibrinogenemia, hypofibrinogenemia and thrombophilia. Alternative splicing results in two transcript variants encoding different isoforms. [provided by RefSeq, Jul 2008] (NCBI Entrez Gene Database, 2266)

Genes (3):
FGG, FGA, FGB
